Exc L5-6 Fezf2 Cftr (id:221)
Homo sapiens, Enrichr library HuBMAP ASCT plus B augmented w RNAseq Coexpression

Set type: marker genes of a cell type
Resource: https://hubmapconsortium.github.io/ccf-asct-reporter/

Genes (100):
- TJP1 (tight junction protein 1)
- HMCN1 (hemicentin 1)
- ROBO1 (roundabout guidance receptor 1)
- GULP1 (GULP PTB domain containing engulfment adaptor 1)
- FGF2 (fibroblast growth factor 2)
- CDH11 (cadherin 11)
- MAP1B (microtubule associated protein 1B)
- MMP16 (matrix metallopeptidase 16)
- LAMB1 (laminin subunit beta 1)
- RASSF8 (Ras association domain family member 8)
- GJA1 (gap junction protein alpha 1)
- WWTR1 (WW domain containing transcription regulator 1)
- DCLK1 (doublecortin like kinase 1)
- DZIP1 (DAZ interacting zinc finger protein 1)
- KCNT2 (potassium sodium-activated channel subfamily T member 2)
- RAI14 (retinoic acid induced 14)
- TEAD1 (TEA domain transcription factor 1)
- PPFIBP1 (PPFIB scaffold protein 1)
- ARHGEF10 (Rho guanine nucleotide exchange factor 10)
- FLRT2 (fibronectin leucine rich transmembrane protein 2)
- GPX8 (glutathione peroxidase 8 (putative))
- FAM171B (family with sequence similarity 171 member B)
- GPC6 (glypican 6)
- PABPC4L (poly(A) binding protein cytoplasmic 4 like)
- SFRP1 (secreted frizzled related protein 1)
- COL3A1 (collagen type III alpha 1 chain)
- DST (dystonin)
- BMPER (BMP binding endothelial regulator)
- PTPRG (protein tyrosine phosphatase receptor type G)
- CSRP2 (cysteine and glycine rich protein 2)
- CNN3 (calponin 3)
- TENM3 (teneurin transmembrane protein 3)
- FERMT2 (FERM domain containing kindlin 2)
- ANTXR1 (ANTXR cell adhesion molecule 1)
- LARP6 (La ribonucleoprotein 6, translational regulator)
- ENAH (ENAH actin regulator)
- GLI3 (GLI family zinc finger 3)
- SLIT2 (slit guidance ligand 2)
- TTC28 (tetratricopeptide repeat domain 28)
- LRCH2 (leucine rich repeats and calponin homology domain containing 2)
- FAT4 (FAT atypical cadherin 4)
- PARD3B (par-3 family cell polarity regulator beta)
- FSTL1 (follistatin like 1)
- PYGO1 (pygopus family PHD finger 1)
- DPYSL3 (dihydropyrimidinase like 3)
- TRPC4 (transient receptor potential cation channel subfamily C member 4)
- UACA (uveal autoantigen with coiled-coil domains and ankyrin repeats)
- SULF1 (sulfatase 1)
- TMEM47 (transmembrane protein 47)
- PHLDB1 (pleckstrin homology like domain family B member 1)
- EDIL3 (EGF like and discoidin domains 3)
- ANK2 (ankyrin 2)
- SEMA6D (semaphorin 6D)
- LIFR (LIF receptor subunit alpha)
- FBXL7 (F-box and leucine rich repeat protein 7)
- NLGN1 (neuroligin 1)
- COL5A2 (collagen type V alpha 2 chain)
- LOC105374392 (uncharacterized LOC105374392)
- PCDH7 (protocadherin 7)
- CALD1 (caldesmon 1)
- PTPN14 (protein tyrosine phosphatase non-receptor type 14)
- YAP1 (Yes1 associated transcriptional regulator)
- PRKD1 (protein kinase D1)
- PRKG1 (protein kinase cGMP-dependent 1)
- FIGN (fidgetin, microtubule severing factor)
- ZFHX4 (zinc finger homeobox 4)
- AKAP12 (A-kinase anchoring protein 12)
- MAGI1 (membrane associated guanylate kinase, WW and PDZ domain containing 1)
- NUAK1 (NUAK family kinase 1)
- SEMA3A (semaphorin 3A)
- PLS3 (plastin 3)
- PTPN21 (protein tyrosine phosphatase non-receptor type 21)
- GPR161 (G protein-coupled receptor 161)
- ADAMTSL1 (ADAMTS like 1)
- ADGRL2 (adhesion G protein-coupled receptor L2)
- DLC1 (DLC1 Rho GTPase activating protein)
- PARVA (parvin alpha)
- LAMA4 (laminin subunit alpha 4)
- EML1 (EMAP like 1)
- SEMA3D (semaphorin 3D)
- PCDH18 (protocadherin 18)
- DDR2 (discoidin domain receptor tyrosine kinase 2)
- COL4A1 (collagen type IV alpha 1 chain)
- SMARCA1 (SNF2 related chromatin remodeling ATPase 1)
- MID1 (midline 1)
- EDNRA (endothelin receptor type A)
- NCKAP1 (NCK associated protein 1)
- AMOTL2 (angiomotin like 2)
- DOCK7 (dedicator of cytokinesis 7)
- RUNX1T1 (RUNX1 partner transcriptional co-repressor 1)
- APBB2 (amyloid beta precursor protein binding family B member 2)
- CACNA2D1 (calcium voltage-gated channel auxiliary subunit alpha2delta 1)
- RND3 (Rho family GTPase 3)
- NES (nestin)
- RBMS3 (RNA binding motif single stranded interacting protein 3)
- ITSN1 (intersectin 1)
- FBN1 (fibrillin 1)
- COL12A1 (collagen type XII alpha 1 chain)
- COL4A2 (collagen type IV alpha 2 chain)
- MPDZ (multiple PDZ domain crumbs cell polarity complex component)
